# positive regulation of excitatory postsynaptic potential (GO:2000463)

Organism: Mus musculus
Source: miEAA, GO Annotations indirect mature

microRNAs (144):
mmu-miR-465c-5p, mmu-miR-410-3p, mmu-miR-329-3p, mmu-miR-3110-5p, mmu-miR-1199-5p, mmu-miR-135a-5p, mmu-miR-431-5p, mmu-miR-706, mmu-miR-200b-3p, mmu-miR-10b-5p, mmu-miR-369-3p, mmu-miR-466i-3p, mmu-miR-152-3p, mmu-miR-148b-3p, mmu-miR-335-3p, mmu-miR-425-5p, mmu-miR-130a-3p, mmu-miR-466q, mmu-miR-760-5p, mmu-miR-486a-5p, mmu-miR-3102-5p, mmu-miR-20a-5p, mmu-miR-1981-5p, mmu-miR-3473a, mmu-miR-216b-5p,
mmu-miR-297a-5p, mmu-miR-301b-3p, mmu-miR-216a-5p, mmu-miR-669i, mmu-miR-136-5p, mmu-miR-466p-5p, mmu-miR-466m-5p, mmu-miR-190a-5p, mmu-miR-7b-5p, mmu-miR-758-3p, mmu-miR-687, mmu-miR-128-3p, mmu-miR-717, mmu-miR-669m-5p, mmu-miR-344b-3p, mmu-miR-148a-3p, mmu-miR-669k-3p, mmu-miR-297c-5p, mmu-miR-669n, mmu-miR-466l-3p, mmu-miR-674-5p, mmu-miR-3072-3p, mmu-miR-211-5p, mmu-miR-511-3p, mmu-miR-324-3p,
mmu-miR-1958, mmu-miR-297b-3p, mmu-miR-466k, mmu-miR-17-5p, mmu-miR-466f-3p, mmu-miR-106a-5p, mmu-miR-467f, mmu-miR-205-5p, mmu-miR-129-5p, mmu-miR-466o-3p, mmu-miR-297b-5p, mmu-miR-1187, mmu-miR-466h-5p, mmu-miR-155-5p, mmu-miR-34b-5p, mmu-miR-15a-5p, mmu-miR-669j, mmu-miR-466a-5p, mmu-miR-1968-5p, mmu-miR-669f-3p, mmu-miR-18a-5p, mmu-miR-466m-3p, mmu-miR-301a-3p, mmu-miR-466d-5p, mmu-miR-181a-5p,
mmu-miR-669e-5p, mmu-miR-362-3p, mmu-miR-10a-5p, mmu-miR-665-3p, mmu-miR-499-5p, mmu-miR-130b-3p, mmu-miR-466i-5p, mmu-miR-466a-3p, mmu-miR-465a-5p, mmu-miR-374b-5p, mmu-miR-1960, mmu-miR-3097-3p, mmu-miR-30e-5p, mmu-let-7b-5p, mmu-miR-592-5p, mmu-miR-675-3p, mmu-miR-344d-3p, mmu-miR-466e-5p, mmu-miR-669m-3p, mmu-miR-541-5p, mmu-miR-223-3p, mmu-miR-5125, mmu-miR-664-3p, mmu-miR-19a-3p, mmu-miR-1971,
mmu-miR-26b-5p, mmu-miR-344-3p, mmu-miR-448-3p, mmu-miR-465b-5p, mmu-miR-709, mmu-miR-466f-5p, mmu-miR-21a-5p, mmu-miR-495-3p, mmu-miR-144-3p, mmu-miR-23a-5p, mmu-miR-494-3p, mmu-miR-149-5p, mmu-miR-204-5p, mmu-miR-694, mmu-miR-466j, mmu-miR-696, mmu-miR-466n-3p, mmu-miR-24-3p, mmu-miR-568, mmu-miR-365-3p, mmu-miR-467g, mmu-miR-743b-5p, mmu-miR-214-3p, mmu-miR-362-5p, mmu-miR-3473d,
mmu-miR-466l-5p, mmu-miR-672-3p, mmu-miR-5101, mmu-miR-669h-3p, mmu-miR-669c-3p, mmu-miR-344e-3p, mmu-miR-466e-3p, mmu-miR-200c-3p, mmu-miR-1192, mmu-miR-466d-3p, mmu-miR-340-5p, mmu-miR-19b-3p, mmu-miR-26a-5p, mmu-miR-16-5p, mmu-miR-3473c, mmu-miR-1198-5p, mmu-miR-217-5p, mmu-miR-339-5p, mmu-miR-9-5p
